Abnormality of mental function
Homo sapiens, Human Phenotype Ontology gene annotations

Cognitive, psychiatric, or memory anomaly.

Identifier: HP:0011446
Synonyms: Abnormality of higher mental function
Parent terms: is a Abnormal nervous system physiology
Child terms with annotated genes: Atypical behavior (1675); Intellectual disability (2023); Sleep disturbance (652); Reduced consciousness (372); Abnormal affect (1429); Abnormal cognitive process (1927); Micrographia (21); Cognitive impairment (1085); Abnormal experience of reality (659)
Further genes annotated only to more specific terms: 3345

Genes with this phenotype in their diseases (15):
- SORL1 (sortilin related receptor 1): Early-onset autosomal dominant Alzheimer disease (ORPHA:1020, occasional)
- ACAT1 (acetyl-CoA acetyltransferase 1): Beta-ketothiolase deficiency (ORPHA:134, very frequent)
- PSEN2 (presenilin 2): Early-onset autosomal dominant Alzheimer disease (ORPHA:1020, occasional)
- MEN1 (menin 1): Insulinoma (ORPHA:97279, occasional)
- PSEN1 (presenilin 1): Early-onset autosomal dominant Alzheimer disease (ORPHA:1020, occasional)
- PRNP (prion protein (Kanno blood group)): Huntington disease-like 1 (ORPHA:157941, occasional)
- REEP2 (receptor accessory protein 2): Autosomal spastic paraplegia type 72 (ORPHA:401849, occasional)
- YY1 (YY1 transcription factor): Insulinoma (ORPHA:97279, occasional)
- GALT (galactose-1-phosphate uridylyltransferase): Classic galactosemia (ORPHA:79239, occasional)
- APP (amyloid beta precursor protein): Early-onset autosomal dominant Alzheimer disease (ORPHA:1020, occasional)
- CRPPA (CDP-L-ribitol pyrophosphorylase A): ISPD-related limb-girdle muscular dystrophy R20 (ORPHA:352479, very rare)
- TOMM40 (translocase of outer mitochondrial membrane 40): Early-onset autosomal dominant Alzheimer disease (ORPHA:1020, occasional)
- TREM2 (triggering receptor expressed on myeloid cells 2): Early-onset autosomal dominant Alzheimer disease (ORPHA:1020, occasional)
- SPG7 (SPG7 matrix AAA peptidase subunit, paraplegin): Spastic paraplegia type 7 (ORPHA:99013, frequent)
- ATP13A2 (ATPase cation transporting 13A2): Kufor-Rakeb syndrome (ORPHA:306674, frequent)
